Structure: ABalaapppa
Species: Caenorhabditis elegans
Database: Alliance of Genome Resources curated wild-type expression
Description: embryonic cell
Identifier: WBbt:0006026
Parent terms: is a embryonic cell

Genes expressed here (2):
- egl-18 (Putative transcription factor egl-18): (Nematoda Life Stage, in situ reporter) PMID:11532911
- elt-6 (Transcription factor elt-6): (Nematoda Life Stage, in situ reporter) PMID:11532911
